# protein N-linked glycosylation

Organism: Bos taurus
Source: Gene Ontology annotations
Aspect: biological process
Evidence codes: IBA biological aspect of ancestor; IDA direct assay; IEA electronic annotation; IMP mutant phenotype; ISS sequence or structural similarity

A protein glycosylation process in which a carbohydrate or carbohydrate derivative unit is added to a protein via the N4 atom of an asparagine residue.

Genes annotated directly (13):
- GORAB (golgin, RAB6 interacting): involved in, ISS; IEA
- FUT6 (fucosyltransferase 6): involved in, ISS
- TUSC3 (tumor suppressor candidate 3): involved in, IEA; ISS; IBA
- ENTPD5 (ectonucleoside triphosphate diphosphohydrolase 5 (inactive)): acts upstream of positive effect, ISS | involved in, IBA
- FUT9 (fucosyltransferase 9): involved in, IEA; ISS
- DERL3 (derlin 3): involved in, IEA; ISS
- DDOST (dolichyl-diphosphooligosaccharide--protein glycosyltransferase non-catalytic subunit): involved in, IEA; IBA
- FUT8 (fucosyltransferase 8): involved in, IBA; IEA; ISS
- STT3A (STT3 oligosaccharyltransferase complex catalytic subunit A): involved in, IEA; ISS; IBA
- DPAGT1 (dolichyl-phosphate N-acetylglucosaminephosphotransferase 1): involved in, IMP PMID:2846531
- ALG8 (ALG8 alpha-1,3-glucosyltransferase): involved in, ISS
- B4GALT1 (beta-1,4-galactosyltransferase 1): involved in, IDA PMID:5238979; ISS; IBA; IEA
- FUT4 (fucosyltransferase 4): involved in, ISS

Genes annotated directly: involved in, IEA (15):
- TMEM258 (transmembrane protein 258)
- F6QK68
- MGAT5 (alpha-1,6-mannosylglycoprotein 6-beta-N-acetylglucosaminyltransferase)
- UBE2J1 (ubiquitin conjugating enzyme E2 J1)
- OST4 (oligosaccharyltransferase complex subunit 4, non-catalytic)
- STT3B (STT3 oligosaccharyltransferase complex catalytic subunit B)
- ALG3 (ALG3 alpha-1,3- mannosyltransferase)
- ALG11 (ALG11 alpha-1,2-mannosyltransferase)
- ST6GAL1 (ST6 beta-galactoside alpha-2,6-sialyltransferase 1)
- ST3GAL4 (ST3 beta-galactoside alpha-2,3-sialyltransferase 4)
- ALG5 (ALG5 dolichyl-phosphate beta-glucosyltransferase)
- PGM3 (phosphoglucomutase 3)
- ALG9 (ALG9 alpha-1,2-mannosyltransferase)
- RFT1 (RFT1 homolog)
- MOGS (mannosyl-oligosaccharide glucosidase)

Genes annotated directly: involved in, IBA (13):
A0A3Q1M271 ALG10 GNPTAB KRTCAP2 LOC539818 MGAT4A MGAT4C MGAT4D MGAT4E MGAT4F OSTC PMM2 RPN2

Genes annotated directly: involved in, IBA; IEA (4):
- DAD1 (defender against cell death 1)
- DOLPP1 (dolichyldiphosphatase 1)
- MAGT1 (magnesium transporter 1)
- MGAT2 (alpha-1,6-mannosyl-glycoprotein 2-beta-N-acetylglucosaminyltransferase)

Further genes annotated to more specific terms (19):
- POFUT4 (protein O-fucosyltransferase 4)
- DPM2 (dolichyl-phosphate mannosyltransferase subunit 2, regulatory)
- ALG14 (ALG14 UDP-N-acetylglucosaminyltransferase subunit)
- POFUT3 (protein O-fucosyltransferase 3)
- MAN1C1 (mannosidase alpha class 1C member 1)
- PRKCSH (PRKCSH beta subunit of glucosidase II)
- DPM1 (dolichyl-phosphate mannosyltransferase subunit 1, catalytic)
- LOC107132045
- ST8SIA3 (ST8 alpha-N-acetyl-neuraminide alpha-2,8-sialyltransferase 3)
- ST8SIA2 (ST8 alpha-N-acetyl-neuraminide alpha-2,8-sialyltransferase 2)
- NUS1 (NUS1 dehydrodolichyl diphosphate synthase subunit)
- SRD5A3 (steroid 5 alpha-reductase 3)
- ALG2 (ALG2 alpha-1,3/1,6-mannosyltransferase)
- ST8SIA5 (ST8 alpha-N-acetyl-neuraminide alpha-2,8-sialyltransferase 5)
- ALG6 (ALG6 alpha-1,3-glucosyltransferase)
- ST8SIA1 (ST8 alpha-N-acetyl-neuraminide alpha-2,8-sialyltransferase 1)
- ST8SIA4 (ST8 alpha-N-acetyl-neuraminide alpha-2,8-sialyltransferase 4)
- DPM3 (dolichyl-phosphate mannosyltransferase subunit 3, regulatory)
- GANAB (glucosidase II alpha subunit)

Identifier: GO:0006487
Synonyms: protein amino acid N-linked glycosylation
Parent terms: is a glycoprotein biosynthetic process
Child terms with annotated genes: dolichol-linked oligosaccharide biosynthetic process (17); N-glycan processing (13); protein co-translational transfer of dolichol-linked oligosaccharide (1)
